Organism: Homo sapiens
Source: DisGeNET, all sources
Class: Mental or Behavioral Dysfunction

Score 0.3 or more (1):
CHRM4

Score below 0.1, mostly text-mined (13):
CNP ECT CSF1 GCH1 GRIN2B PRODH SMARCA2 SLC30A4 MLC1 CABIN1 PBRM1 RNF213 SHANK3

Disease: Catatonia
UMLS: C0007398
